Organism: Homo sapiens
Source: Harmonizome dataset Roadmap Epigenomics Histone Modification Site Profiles
Set type: histone modification site profile
Association: gene-histone modification site profile associations by modification of histone near gene in cell or tissue
Measurement: histone DNA-binding by ChIP-seq

Genes (1486):
AAGAB, ABHD13, ABHD17B, ABHD17C, ABHD6, ABITRAM, ACACA, ACOT2, ACOX3, ACP2, ACTB, ACTN3, ACTR2, ADAMTS16, ADAT2, ADCK1, ADCK2, ADCY3, ADCY6, ADH5, ADHFE1, ADI1, ADM, ADNP, ADNP2,
ADO, ADPRM, AFG2A, AFMID, AGPAT5, AHCTF1, AHSA1, AIFM1, AIG1, AIMP1, AKIP1, ALDH16A1, ALDH6A1, ALG13, ALG2, ALG5, ALKBH4, ALKBH6, AMBRA1, AMD1, ANAPC13, ANAPC16, ANGEL2, ANKMY2, ANKRA2,
ANKRD17, ANKRD26, ANKS3, ANXA2P1, AP1AR, AP3B2, AP4B1, AP5S1, AP5Z1, APLP2, APPBP2, AQP3, ARF4, ARFIP2, ARGFXP2, ARGLU1, ARHGAP1, ARHGAP12, ARHGAP31, ARHGAP32, ARHGEF17, ARIH2OS, ARL15, ARL2BP, ARNT2,
ARPC4, ARPC4-TTLL3, ARPP19, ARRDC2, ARSA, ASCC3, ASIC2, ASPHD1, ASXL2, ATAD1, ATAD2B, ATF4, ATF6B, ATG2A, ATG9A, ATN1, ATOSB, ATP10A, ATP5MK, ATP6V0B, ATP8B2, ATP9B, ATXN2, B3GALT2, B3GALT5-AS1,
B3GNT1, B3GNT2, B4GALT1, B4GALT2, BABAM1, BABAM2, BACH2, BAG1, BAG2, BAZ1B, BCAT1, BCDIN3D, BCL7C, BCL9, BCLAF1, BHLHE41, BICD1, BLOC1S4, BLOC1S5, BLOC1S5-TXNDC5, BLOC1S6, BMP7, BMS1P4, BPHL, BRD4,
BRIX1, BTD, BTF3, BTF3L4, BTG3, BTN2A1, BUB1, BUD23, C10orf95, C11orf68, C11orf71, C15orf40, C18orf54, C1orf122, C1orf220, C1QTNF5, C1RL, C20orf144, C22orf23, C2CD4C, C2orf69, C2orf76, C3orf38, C6orf120, C7orf25,
C8orf33, C9orf50, C9orf85, CAB39L, CACHD1, CACNA2D1, CACNB1, CACNG4, CACUL1, CADPS, CAMK2N2, CAMTA2, CAND2, CAPN9, CAPZA1, CARD19, CASC15, CASD1, CASP2, CASTOR1, CATIP, CBLC, CBY3, CCAR2, CCDC120,
CCDC180, CCDC183, CCDC43, CCDC8, CCDC88B, CCN2, CCNA1, CCNB2, CCND2, CCT2, CCT6A, CCT6B, CD2AP, CD300A, CD46, CDAN1, CDC27, CDC6, CDCA8, CDHR2, CDK5RAP3, CDK8, CDKN1B, CDKN2A-AS1, CDT1,
CEACAM19, CEMP1, CENPI, CENPK, CENPO, CEP63, CEP76, CEP95, CERT1, CES2, CFAP410, CFL1P1, CGGBP1, CGNL1, CHCHD5, CHCHD7, CHD8, CHFR, CHMP1A, CHMP2B, CHMP5, CHMP6, CHRAC1, CHRM4, CHST2,
CHST3, CLDN4, CLDN9, CLTC, CNPY1, CNPY2, CNTROB, COA5, COG8, COL4A5, COL9A3, COMT, COPA, COPE, COPG1, COPRS, COX15, COX5B, COX6B2, COXFA4L2, CPEB4, CPNE1, CPNE8, CPSF2, CPSF3,
CPSF6, CREB1, CRIM1, CRMP1, CSF3R, CSNK1G3, CSPP1, CTRL, CTSH, CUEDC2, CUL5, CUL7, CUL9, CUTC, CWC15, CWC27, CX3CL1, CYB561A3, CYB561D2, CYB5R4, CYCS, CYP27C1, DBH, DBI, DBR1,
DCAF10, DCLRE1B, DCTD, DCTN5, DCTN6, DCUN1D2, DDIT3, DDIT4, DDX11L2, DDX19B, DDX28, DDX49, DECR2, DEF6, DEMA1, DEPP1, DGCR11, DGCR6L, DHCR7, DHRS12, DIDO1, DIS3, DIS3L, DMAP1, DMPK,
DNAAF10, DNAI4, DNAJB6, DNAJB7, DNAJC14, DNAJC17, DNAJC25, DNAJC25-GNG10, DNAJC3, DNAJC30, DNASE1L1, DNLZ, DNM1L, DNM3, DNMBP, DNMBP-AS1, DPAGT1, DPM3, DPP8, DPPA4, DPY19L3, DPY19L4, DPYSL3, DR1, DRAP1,
DSE, DSN1, DSTNP2, DUS2, DUSP1, DUSP16, DYNC1LI1, DYRK1A, DZANK1, EAF1, EBLN2, ECD, ECI2, ECT2, EDEM1, EDIL3, EEF1D, EEFSEC, EFCAB6, EFNA3, EFR3A, EFS, EID1, EIF2A, EIF2AK1,
EIF3A, EIF3K, EIF4E2, EIF4H, ELP1, EMC4, EMC7, EML4, ENAH, ENPP5, EOGT, EPHA6, EPHA8, EPOR, EPPK1, ERAL1, ERBIN, ERCC6L2, ERCC8, ERI2, ERLEC1, ERLIN1, ESPN, EVC2, EXOC3,
EXOC3-AS1, EXOC8, EXOSC4, F10, F3, FABP3, FAM120A, FAM120B, FAM135A, FAM13B, FASTK, FBN3, FBXL19, FBXO11, FBXO8, FEN1, FERRY3, FEZ1, FGF11, FGF2, FGF6, FGF8, FIRRM, FIS1, FKBP5,
FLT1, FN3K, FNBP1L, FOXN3, FOXO1, FRG1, FRG1BP, FRZB, FSD1L, FTL, FTO, FUBP3, FUCA2, FXYD7, FZD7, GABPB1, GADD45B, GAL3ST4, GALNS, GALNT10, GALNT12, GANC, GATA4, GCAT, GCC1,
GDAP2, GDI2, GFM2, GGH, GGNBP2, GGT6, GIN1, GJC1, GLMN, GLMP, GLS, GMIP, GMPR2, GNMT, GOLGA2, GOLGB1, GPALPP1, GPR157, GPR27, GPR88, GPRC5C, GPRIN2, GPS1, GRAMD4, GRM7,
GSS, GSTM4, GSTT1, GSX2, GTF2H5, GTF3C1, H1-10, H1-10-AS1, H2AC15, H2AZ2, H2BC5, H2BC8, H3C7, H6PD, HACL1, HAPLN3, HASPIN, HBM, HBS1L, HDAC3, HDHD3, HECTD1, HECTD3, HEMK1, HERC4,
HERPUD2, HEXIM1, HIP1, HIPK3, HIVEP2, HMGA1, HMGB3, HMGCL, HMGN2, HMOX1, HNRNPD, HNRNPF, HNRNPU, HOXC10, HOXD10, HPD, HSD11B1L, HSD11B2, HSP90AA1, HSPA14, HTRA2, IARS1, ID3, IER2, IFNK,
IFNLR1, IFT25, IGF2BP1, IGF2BP2, IKBKG, IKZF4, ING3, INPP5K, INSIG1, INTS15, IQCH, IQSEC1, IRF3, IRF7, ISY1, ISY1-RAB43, ITGB1BP1, ITGB8, IVNS1ABP, JAZF1, JAZF1-AS1, JMJD1C, KARS1, KAT14, KATNIP,
KCND1, KCTD15, KDM4D, KDM6B, KDR, KHNYN, KIAA1143, KIF16B, KIF3B, KIF5B, KIN, KIZ, KLHDC7A, KLHL7, KLK8, KPNA1, KPNA3, KRCC1, KRTCAP2, KTN1, KTN1-AS1, L3MBTL3, LACC1, LAMB1, LAMC1,
LAMTOR5, LCA5, LEPROTL1, LFNG, LHPP, LIAT1, LIG4, LIMA1, LINC00471, LINC01816, LINC02716, LIPT1, LMNA, LMTK3, LOC100126784, LOC100128176, LOC100128531, LOC100129148, LOC100129361, LOC100130357, LOC100130705, LOC100131691, LOC100132356, LOC100132891, LOC100268168,
LOC100272217, LOC100379224, LOC100499484, LOC100505622, LOC100506469, LOC100506713, LOC100506801, LOC100507053, LOC100507564, LOC145474, LOC149950, LOC150776, LOC339803, LOC554206, LOC653486, LOC728323, LOC728730, LOC81691, LOXL4, LPIN1, LRFN1, LRP6, LRP8, LRR1, LRRC1,
LRRC40, LRRC75B, LRRC8C, LRRC8C-DT, LRRFIP2, LRRN1, LRWD1, LSAMP, LTA4H, LTC4S, LY6E, LY6E-DT, LYSET, LYSMD1, MACROH2A1, MAF1, MAGOH, MALAT1, MAN1A2, MANBA, MAP2K2, MAP3K11, MAP3K12, MAP4K1, MAP4K5,
MAP6D1, MAP7D2, MARCHF6, MARCKSL1, MARS2, MARVELD3, MAT2A, MATN4, MAU2, MBIP, MBLAC2, MBP, MBTD1, MCC, MCF2L, MCFD2, MCRIP1, MDH1, MEAK7, MED13, MED17, MED18, MED31, MED8, MESTIT1,
METTL18, METTL21A, METTL6, MFRP, MGA, MGAT2, MGC12916, MIB2, MIER1, MIGA1, MINDY1, MIR10A, MIR10B, MIR1225, MIR1248, MIR1251, MIR1286, MIR130A, MIR130B, MIR181B2, MIR196B, MIR2110, MIR22, MIR26A2, MIR301B,
MIR3115, MIR3146, MIR3150A, MIR3150B, MIR3173, MIR3175, MIR3186, MIR3188, MIR3198-1, MIR3199-2, MIR320A, MIR326, MIR335, MIR367, MIR3679, MIR3913-1, MIR3913-2, MIR3922, MIR3943, MIR4261, MIR4294, MIR4426, MIR4434, MIR4482, MIR4513,
MIR4517, MIR4521, MIR4523, MIR4632, MIR4639, MIR4642, MIR4707, MIR4720, MIR4726, MIR4745, MIR4747, MIR4755, MIR4774, MIR4781, MIR548AD, MIR598, MIR604, MIR611, MIR643, MIR663A, MIR769, MIR877, MIR933, MIR99B, MIRLET7E,
MKLN1, MLLT3, MMAB, MPI, MPND, MPV17, MRAP2, MREG, MRM2, MRPL13, MRPL14, MRPL19, MRPL35, MRPL43, MRPS12, MRPS16, MRPS23, MRPS30, MRS2, MSANTD4, MSH4, MSRB1, MT1X, MTBP, MTF2,
MTHFD1, MTIF2, MTPAP, MTRF1L, MTURN, MVK, MXRA5, MYCBPAP, MYD88, MYH7B, MYL12A, MYMK, MYNN, MYORG, MZT1, MZT2A, NAA30, NAGA, NAMPT, NANP, NASP, NAT9, NAXD, NCAPG, NCAPG2,
NCBP1, NCSTN, NDEL1, NDUFA3, NDUFA9, NDUFAF2, NDUFAF6, NDUFAF8, NDUFB1, NDUFB5, NDUFB9, NDUFS8, NDUFV1, NECAB1, NECAP1, NECTIN3, NEK3, NEK7, NET1, NEURL2, NFKBIA, NHERF2, NHLRC3, NHSL1-AS1, NIF3L1,
NINL, NIPAL3, NIPBL, NKAIN3, NLK, NLRC3, NMB, NMNAT1, NOAZFP, NOL11, NOL9, NOP10, NOXO1, NPAT, NPM1, NPR1, NQO1, NRIP1, NRIP2, NRSN2, NSA2, NSDHL, NSUN3, NUBP1, NUDT18,
NUDT21, NUDT22, NUDT3, NUDT6, NUF2, NUFIP1, NUP133, NUP155, NUP54, NUP98, NUSAP1, OAZ3, ODC1, ODR4, OGFOD1, OIP5, ORC1, ORC4, ORC6, OSTM1, OTULIN, OTX2, PA2G4, PACS1, PACSIN1,
PAGR1, PAICS, PAPOLA, PARD6B, PARL, PARPBP, PAWR, PBX4, PCDH10, PCDHAC1, PCDHGA11, PCED1A, PCF11, PDCD11, PDE6D, PDGFRB, PDIA2, PDLIM4, PEBP4, PEG10, PEX3, PFAS, PGRMC2, PHLDA1, PHLPP2,
PHTF2, PIBF1, PICK1, PIGL, PIGN, PIGP, PIGQ, PIGV, PITHD1, PITPNM3, PKIB, PKIG, PKN1, PLA2G12A, PLA2G4B, PLAG1, PLCL2, PLEKHA5, PLPP7, PLPPR2, PMAIP1, PMPCB, PMS2P1, PNISR, PNO1,
PODXL, POLDIP2, POLH, POLK, POLR1G, POLR1H, POLR2B, POLR2F, POLR3D, POLR3F, POLR3G, POMP, POP4, POP5, PORCN, POU2F1, POU2F2, PPAT, PPHLN1, PPIG, PPIL3, PPM1G, PPM1L, PPP1CC, PPP1R12A,
PPP1R13L, PPP1R15B, PPP2R3C, PPP3CA, PPP3CB, PPP4R1, PPWD1, PRAF2, PRDX2, PRELID2, PRLH, PRO0611, PROSER1, PRPF38A, PRPF38B, PRPSAP1, PRRC2B, PRRT3, PRSS2, PRTFDC1, PRUNE1, PRXL2B, PSENEN, PSMA2, PSMB1,
PSMB7, PSMC3IP, PSMD3, PSMD9, PSME4, PSPH, PTDSS1, PTRHD1, PUDP, PURA, PVT1, PYM1, PYY2, QRSL1, QSER1, RAB35, RAB3A, RAB5A, RABAC1, RABGEF1, RAD1, RAD23B, RAD51, RAD51AP1, RAD9A,
RAF1, RALGAPA2, RAMAC, RAP1A, RAPGEF3, RARRES1, RARS2, RASAL1, RASGEF1B, RASSF1, RAVER1, RB1CC1, RBKS, RBL1, RBM12, RBM12B, RBM19, RBM23, RBM26, RBM48, RBM8A, RCC2, REEP4, REEP5, RELCH,
RELL2, REX1BD, RFC1, RFC2, RFC4, RFX7, RGL2, RGS2, RGS5, RHOA, RHOC, RIC8A, RIPK2, RNASEH2A, RNASEK, RNASEK-C17orf49, RNF208, RNF31, RNF6, RNU6ATAC, ROBO3, ROCK1P1, RORC, RPA2, RPAIN,
RPAP2, RPL10, RPL26L1, RPL36AL, RPP25L, RPRD1B, RPRD2, RPS13, RPS21, RPS27L, RPS3, RPS6, RPS6KB1, RPSAP52, RRAGA, RRN3, RRP7BP, RTF1, RTN4, RTTN, RUSC1-AS1, RUSC2, RUSF1, RXYLT1, S100G,
S100P, S100PBP, SACS, SAMD12, SARS2, SART3, SAV1, SC5D, SCAF11, SCAF8, SCAMP1, SCGB1C1, SCNM1, SCO1, SDCBP2, SDHD, SEC14L1, SEC22C, SEC24B, SEC61G, SECISBP2, SEL1L, SELENOF, SELENOI, SELENON,
SEMA6A, SENP6, SEPTIN1, SERAC1, SERBP1, SERINC1, SESTD1, SETDB1, SETDB2, SFRP1, SFT2D2, SGCE, SGTA, SHANK3, SHARPIN, SHISA2, SHISA3, SIKE1, SINHCAF, SIX3, SLC17A5, SLC25A12, SLC25A36, SLC25A5, SLC25A5-AS1,
SLC27A3, SLC2A4, SLC35B2, SLC35E1, SLC38A1, SLC38A12, SLC38A6, SLC38A9, SLC39A13, SLC43A1, SLC4A1AP, SLC50A1, SLC66A1, SLC6A9, SLC71A1, SLC8A2, SLC9D1, SLIT2, SLMAP, SMAD4, SMARCA5, SMARCAD1, SMARCC1, SMC2, SMIM26,
SNAPC3, SNHG20, SNHG32, SNHG5, SNHG6, SNHG8, SNORA13, SNORA14A, SNORA14B, SNORA24, SNORA28, SNORA33, SNORA3A, SNORA55, SNORA61, SNORA64, SNORA68, SNORA69, SNORA70B, SNORA70D, SNORA71C, SNORA71E, SNORA8, SNORA81, SNORA9,
SNORD100, SNORD110, SNORD111, SNORD116-17, SNORD116-19, SNORD117, SNORD121B, SNORD139, SNORD15A, SNORD15B, SNORD18B, SNORD1A, SNORD1B, SNORD21, SNORD35A, SNORD35B, SNORD4B, SNORD54, SNORD58C, SNORD65, SNORD75, SNORD76, SNORD87, SNORD88B, SNORD92,
SNRPB2, SNTA1, SNTB1, SNURF, SNX16, SNX17, SNX24, SNX29, SNX5, SOCS5, SORCS2, SOX11, SOX21, SP3, SPACA3, SPAG7, SPATA33, SPC25, SPECC1L, SPIB, SPMIP5, SPMIP8, SPOPL, SPRY2, SQLE,
SRM, SRP72, SRRM1, SSC4D, SSU72, SSX2IP, ST3GAL3, ST6GAL2, ST7L, ST8SIA2, STAC, STAM, STARD7, STAU2, STK26, STK33, STON1, STON1-GTF2A1L, STPG1, STX16, STX16-NPEPL1, STX4, STX6, SUCLG1, SUCLG2,
SUGT1, SUPT4H1, SUPT7L, SWI5, SYNCRIP, SYNE4, SYT2, SZT2, TACR1, TADA2A, TAGLN, TAOK1, TARS1, TAS1R3, TATDN1, TBCEL, TBKBP1, TBL2, TCEA1, TCEA3, TCF12, TDG, TEFM, TENT2, TEPSIN,
TERF2IP, TFAP2A, TFCP2L1, TFIP11, TFPT, TGFB1, THBS4, THEMIS2, THRA, TIGD1, TIGD5, TIMM10B, TIMM8B, TIPARP-AS1, TJP3, TK1, TKT, TLCD3B, TM2D3, TM9SF2, TMCO1, TMED1, TMEFF1, TMEM126B, TMEM128,
TMEM147, TMEM150A, TMEM161B, TMEM165, TMEM167A, TMEM18, TMEM198B, TMEM237, TMEM258, TMEM278, TMEM33, TMEM41B, TMEM59, TMEM63B, TMEM69, TMEM87A, TMEM88, TMEM95, TNFSF9, TNIP2, TOGARAM1, TOMM20L, TOMM22, TOMM70, TOPBP1,
TOPORS, TOX, TPM2, TPR, TPRG1L, TRA2A, TRA2B, TRAPPC1, TRAPPC13, TRAPPC6B, TRHDE, TRIM14, TRIM17, TRIM44, TRIM45, TRIM65, TRIML2, TRMT112, TRMT44, TRMT5, TRNAU1AP, TRPC4, TRPT1, TSGA10, TSLIG2,
TSPAN9, TSPYL1, TTBK2, TTC27, TTC3, TTC7A, TTC9C, TTPAL, TUBA1B, TUBB2A, TUBD1, TUBGCP6, TUFM, TUSC2, TUT4, TWNK, TXNIP, TXNL4B, TXNRD2, TYK2, U2AF1L4, UBC, UBE2D2, UBE2K, UBE2L6,
UBE2M, UBE3A, UBE4A, UBL7, UBQLN1, UBQLN4, UBR1, UEVLD, UFM1, UGCG, UGGT2, UGP2, UNC50, UROD, USP1, USP10, USP20, USP3, USP44, UTP15, UTP18, VIPAS39, VLDLR, VPS13B, VPS16,
VPS18, VPS25, VPS26C, VPS33A, VSX1, VWA1, VWA5B1, VWA8, WBP1, WDFY2, WDHD1, WDPCP, WDR20, WDR27, WDR59, WDR5B, WDR75, WDR83, WFDC2, WNK1, XKR5, XKR8, XPO4, XPO5, XRCC4,
XRN2, YAE1, YARS1, YTHDC1, YWHAE, YWHAG, ZBED6, ZBTB18, ZBTB32, ZBTB41, ZBTB44, ZBTB47, ZBTB48, ZC2HC1A, ZC3H12A, ZC3HAV1L, ZC3HC1, ZCRB1, ZDHHC1, ZDHHC12, ZDHHC17, ZDHHC24, ZFAS1, ZFP30, ZFP64,
ZFP69B, ZIK1, ZMAT5, ZNF121, ZNF174, ZNF197, ZNF2, ZNF200, ZNF222, ZNF225, ZNF234, ZNF250, ZNF252P, ZNF252P-AS1, ZNF260, ZNF271P, ZNF292, ZNF302, ZNF320, ZNF341, ZNF398, ZNF408, ZNF41, ZNF425, ZNF45,
ZNF501, ZNF513, ZNF516, ZNF526, ZNF528, ZNF548, ZNF550, ZNF552, ZNF559, ZNF559-ZNF177, ZNF561, ZNF568, ZNF573, ZNF581, ZNF638, ZNF644, ZNF70, ZNF708, ZNF714, ZNF813, ZNF815P, ZNF829, ZNF83, ZNF830, ZNF839,
ZNF878, ZNFX1, ZNHIT1, ZNRD2, ZPR1, ZRANB1, ZSCAN16, ZSCAN22, ZSCAN29, ZSCAN32, ZZZ3

Set: H3K79me1_H9
